Organism: Rattus norvegicus
Source: miEAA, GO Annotations indirect mature

microRNAs (12):
rno-miR-150-5p, rno-miR-212-3p, rno-miR-29a-3p, rno-miR-29b-3p, rno-miR-433-3p, rno-miR-203a-3p, rno-miR-132-3p, rno-miR-335, rno-miR-542-3p, rno-miR-1-3p, rno-miR-206-3p, rno-miR-214-3p

microRNA set: blood vessel morphogenesis (GO:0048514)
